nuclear type mitochondrial complex I deficiency 1
Rattus norvegicus, Alliance of Genome Resources disease annotations

A nuclear type mitochondrial complex I deficiency that has material basis in homozygous or compound heterozygous mutation in the NDUFS4 gene on chromosome 5q11.2.

Identifier: DOID:0112074
Synonyms: MC1DN1
Parent terms: is a autosomal recessive disease; is a nuclear type mitochondrial complex I deficiency
Evidence codes: IEA electronic annotation

Associated genes (1):
- Ndufs4 (NADH:ubiquinone oxidoreductase subunit S4): implicated via orthology, IEA based on NDUFS4 (Hsa)
